GO term: lamellar body membrane
Species: Rattus norvegicus
Database: Gene Ontology annotations
Description: The lipid bilayer surrounding a lamellar body. A lamellar body is a membrane-bounded organelle, specialized for the storage and secretion of various substances (surfactant phospholipids, glycoproteins and acid phosphates) which are arranged in the form of tightly packed, concentric, membrane sheets or lamellae. Has some similar properties to, but is distinct from, a lysosome.
Identifier: GO:0097232
Parent terms: is a secretory granule membrane; part of lamellar body
Child terms with annotated genes: alveolar lamellar body membrane (3); epidermal lamellar body membrane (1)
Aspect: cellular component
Evidence codes: IEA electronic annotation; ISO sequence orthology

Genes annotated directly (1):
- Abca3 (ATP binding cassette subfamily A member 3): located in, IEA; ISO

Further genes annotated to more specific terms (3):
- Abca12 (ATP binding cassette subfamily A member 12)
- Lamp3 (lysosome associated membrane protein 3)
- Tmem63b (transmembrane protein 63B)
